# Hermansky-Pudlak syndrome 3

Organism: Xenopus laevis
Source: Alliance of Genome Resources disease annotations
Evidence codes: IEA electronic annotation

A Hermasky-Pudlak syndrome that has material basis in homozygous or compound heterozygous mutation in the HPS3 gene on chromosome 3q24.

Associated genes (1):
- hps3.L (HPS3, biogenesis of lysosomal organelles complex 2 subunit 1 L homeolog): implicated via orthology, IEA based on HPS3 (Hsa)

Identifier: DOID:0060541
Synonyms: HPS3; HPS3-RELATED DISORDERS
Parent terms: is a Hermansky-Pudlak syndrome
